Organism: Macaca mulatta
Source: Gene Ontology annotations
Aspect: biological process
Evidence codes: IEA electronic annotation

Genes annotated directly (1):
- ELAVL1 (ELAV like RNA binding protein 1): involved in, IEA

GO term: lncRNA-mediated post-transcriptional gene silencing
A post-transcriptional gene silencing pathway in which regulatory long noncoding RNAs (lncRNAs) elicit silencing of specific target genes, often miRNAs or mRNAs.
Identifier: GO:0000512
Parent terms: is a regulatory ncRNA-mediated post-transcriptional gene silencing
